Organism: Homo sapiens
Source: Alliance of Genome Resources disease annotations
Evidence codes: IAGP association of genotype and phenotype

Associated genes (1):
- KRT83 (keratin 83): implicated, IAGP

Disease: monilethrix 3
A hair disease that is characterized by periodic narrowing ('beading') along the hair shaft visible on microscopy and that has material basis in heterozygous mutation in the KRT83 gene on chromosome 12q13.
Identifier: DOID:0061153
Synonyms: MNLIX3
Parent terms: is a monilethrix
